Set: OE33
Species: Homo sapiens
Database: Harmonizome dataset CCLE Cell Line Gene Mutation Profiles
Set type: cell line
Association: gene-cell line associations by mutation of gene in cell line
Measurement: gene mutation by hybrid capture sequencing

Genes (98):
- TMEM123 (transmembrane protein 123)
- SMG1 (SMG1 nonsense mediated mRNA decay associated PI3K related kinase)
- NCAM1 (neural cell adhesion molecule 1)
- PHKG2 (phosphorylase kinase catalytic subunit gamma 2)
- PGR (progesterone receptor)
- UNC13C (unc-13 homolog C)
- LMNB2 (lamin B2)
- CACNA1F (calcium voltage-gated channel subunit alpha1 F)
- ROS1 (ROS proto-oncogene 1, receptor tyrosine kinase)
- NYNRIN (NYN domain and retroviral integrase containing)
- DYRK1A (dual specificity tyrosine phosphorylation regulated kinase 1A)
- MAP3K20 (mitogen-activated protein kinase kinase kinase 20)
- ADAM28 (ADAM metallopeptidase domain 28)
- AAK1 (AP2 associated kinase 1)
- PRKCA (protein kinase C alpha)
- CYP19A1 (cytochrome P450 family 19 subfamily A member 1)
- PRKG1 (protein kinase cGMP-dependent 1)
- WLS (Wnt ligand secretion mediator)
- MAP2K1 (mitogen-activated protein kinase kinase 1)
- FLI1 (Fli-1 proto-oncogene, ETS transcription factor)
- PAX5 (paired box 5)
- MAP3K1 (mitogen-activated protein kinase kinase kinase 1)
- PIK3CG (phosphatidylinositol-4,5-bisphosphate 3-kinase catalytic subunit gamma)
- ADGRG4 (adhesion G protein-coupled receptor G4)
- MAML3 (mastermind like transcriptional coactivator 3)
- PRKDC (protein kinase, DNA-activated, catalytic subunit)
- DACH1 (dachshund family transcription factor 1)
- TTN (titin)
- NPM1 (nucleophosmin 1)
- HIF1A (hypoxia inducible factor 1 subunit alpha)
- CYP1B1 (cytochrome P450 family 1 subfamily B member 1)
- MET (MET proto-oncogene, receptor tyrosine kinase)
- VEGFC (vascular endothelial growth factor C)
- RPS6KA5 (ribosomal protein S6 kinase A5)
- CXCL12 (C-X-C motif chemokine ligand 12)
- VPS13B (vacuolar protein sorting 13 homolog B)
- RPS6KL1 (ribosomal protein S6 kinase like 1)
- PPP3R2 (protein phosphatase 3 regulatory subunit B, beta)
- COL18A1 (collagen type XVIII alpha 1 chain)
- ADAM17 (ADAM metallopeptidase domain 17)
- DDR2 (discoidin domain receptor tyrosine kinase 2)
- ACACA (acetyl-CoA carboxylase alpha)
- MAP3K14 (mitogen-activated protein kinase kinase kinase 14)
- GSK3B (glycogen synthase kinase 3 beta)
- CEP43 (centrosomal protein 43)
- NIM1K (NIM1 serine/threonine protein kinase)
- NPAT (nuclear protein, coactivator of histone transcription)
- LZTR1 (leucine zipper like post translational regulator 1)
- SLC6A8 (solute carrier family 6 member 8)
- CLTCL1 (clathrin heavy chain like 1)
- ILK (integrin linked kinase)
- MAF (MAF bZIP transcription factor)
- PAX3 (paired box 3)
- LRRK2 (leucine rich repeat kinase 2)
- STK25 (serine/threonine kinase 25)
- EPHA6 (EPH receptor A6)
- CACNB2 (calcium voltage-gated channel auxiliary subunit beta 2)
- TP53 (tumor protein p53)
- PIK3C2G (phosphatidylinositol-4-phosphate 3-kinase catalytic subunit type 2 gamma)
- ITGA10 (integrin subunit alpha 10)
- NR1H2 (nuclear receptor subfamily 1 group H member 2)
- RASGRF1 (Ras protein specific guanine nucleotide releasing factor 1)
- AKAP9 (A-kinase anchoring protein 9)
- AURKC (aurora kinase C)
- GRIA3 (glutamate ionotropic receptor AMPA type subunit 3)
- RECQL4 (RecQ like helicase 4)
- NIN (ninein)
- RAP1GDS1 (Rap1 GTPase-GDP dissociation stimulator 1)
- ITPR2 (inositol 1,4,5-trisphosphate receptor type 2)
- SMC2 (structural maintenance of chromosomes 2)
- NEK3 (NIMA related kinase 3)
- BMP4 (bone morphogenetic protein 4)
- FANCM (FA complementation group M)
- PDE4DIP (phosphodiesterase 4D interacting protein)
- CCNB1IP1 (cyclin B1 interacting protein 1)
- EPHA5 (EPH receptor A5)
- BLM (BLM RecQ like helicase)
- CUBN (cubilin)
- MAPKAPK3 (MAPK activated protein kinase 3)
- DLC1 (DLC1 Rho GTPase activating protein)
- LATS2 (large tumor suppressor kinase 2)
- FN1 (fibronectin 1)
- TNFRSF13C (TNF receptor superfamily member 13C)
- TRIM37 (tripartite motif containing 37)
- CDC25A (cell division cycle 25A)
- MGA (MAX dimerization protein MGA)
- CNTN5 (contactin 5)
- CNTN1 (contactin 1)
- GUCY2C (guanylate cyclase 2C)
- SEPTIN9 (septin 9)
- NPR1 (natriuretic peptide receptor 1)
- CRYBG1 (crystallin beta-gamma domain containing 1)
- KLK7 (kallikrein related peptidase 7)
- MAPKBP1 (mitogen-activated protein kinase binding protein 1)
- NCOA3 (nuclear receptor coactivator 3)
- EIF4B (eukaryotic translation initiation factor 4B)
- PHIP (PHIP subunit of CUL4-Ring ligase complex)
- IL1R2 (interleukin 1 receptor type 2)
